# bis(5'-nucleosyl)-tetraphosphatase (asymmetrical) activity

Organism: Candida albicans SC5314
Source: Gene Ontology annotations
Aspect: molecular function
Evidence codes: IBA biological aspect of ancestor; IEA electronic annotation

Catalysis of the reaction: P(1),P(4)-bis(5'-nucleosyl)tetraphosphate + H2O = NTP + NMP. Acts on bis(5'-guanosyl)-, bis(5'-xanthosyl)-, bis(5'-adenosyl)- and bis(5'-uridyl)-tetraphosphate.

Genes annotated directly (1):
- HNT2 (bis(5'-adenosyl)-triphosphatase): enables, IEA; IBA

Identifier: GO:0004081
Parent terms: is a bis(5'-nucleosyl)-tetraphosphatase activity
